# PTP4A1

Organism: Homo sapiens
Source: miEAA, miRTarBase mature

microRNAs (135):
hsa-let-7a-2-3p hsa-let-7a-5p hsa-let-7g-3p hsa-miR-100-5p hsa-miR-106a-5p hsa-miR-106b-3p hsa-miR-106b-5p hsa-miR-1231 hsa-miR-1233-5p hsa-miR-124-3p hsa-miR-1277-5p hsa-miR-130b-3p hsa-miR-1324 hsa-miR-142-5p hsa-miR-144-3p hsa-miR-17-5p hsa-miR-186-5p hsa-miR-19b-3p hsa-miR-203b-3p hsa-miR-20a-5p hsa-miR-20b-5p hsa-miR-2116-3p hsa-miR-218-2-3p hsa-miR-218-5p hsa-miR-2355-5p
hsa-miR-26b-5p hsa-miR-299-3p hsa-miR-29a-3p hsa-miR-29b-3p hsa-miR-29c-3p hsa-miR-30a-5p hsa-miR-30b-5p hsa-miR-30c-1-3p hsa-miR-30c-2-3p hsa-miR-30c-5p hsa-miR-30d-5p hsa-miR-30e-5p hsa-miR-3143 hsa-miR-3148 hsa-miR-3153 hsa-miR-3161 hsa-miR-3192-3p hsa-miR-32-3p hsa-miR-324-3p hsa-miR-339-5p hsa-miR-340-5p hsa-miR-3609 hsa-miR-3617-5p hsa-miR-3651 hsa-miR-374b-3p
hsa-miR-374c-5p hsa-miR-3943 hsa-miR-4288 hsa-miR-4313 hsa-miR-4323 hsa-miR-4468 hsa-miR-4495 hsa-miR-4503 hsa-miR-4639-5p hsa-miR-4643 hsa-miR-4645-3p hsa-miR-4648 hsa-miR-4654 hsa-miR-466 hsa-miR-4668-5p hsa-miR-4690-5p hsa-miR-4742-5p hsa-miR-4762-3p hsa-miR-4769-5p hsa-miR-4775 hsa-miR-4789-3p hsa-miR-4796-3p hsa-miR-4803 hsa-miR-519d-3p hsa-miR-526b-3p
hsa-miR-543 hsa-miR-548a-5p hsa-miR-548ab hsa-miR-548ad-5p hsa-miR-548ae-5p hsa-miR-548ah-5p hsa-miR-548ak hsa-miR-548am-5p hsa-miR-548ap-5p hsa-miR-548aq-5p hsa-miR-548ar-5p hsa-miR-548as-5p hsa-miR-548au-5p hsa-miR-548av-5p hsa-miR-548ay-5p hsa-miR-548b-5p hsa-miR-548bb-5p hsa-miR-548c-5p hsa-miR-548d-5p hsa-miR-548h-5p hsa-miR-548i hsa-miR-548j-5p hsa-miR-548k hsa-miR-548l hsa-miR-548o-5p
hsa-miR-548u hsa-miR-548w hsa-miR-548y hsa-miR-559 hsa-miR-5590-3p hsa-miR-5682 hsa-miR-5683 hsa-miR-5692a hsa-miR-584-5p hsa-miR-585-5p hsa-miR-632 hsa-miR-633 hsa-miR-641 hsa-miR-655-3p hsa-miR-6729-3p hsa-miR-6731-5p hsa-miR-6733-5p hsa-miR-6739-5p hsa-miR-6769a-3p hsa-miR-6778-5p hsa-miR-6788-5p hsa-miR-6792-5p hsa-miR-6871-3p hsa-miR-6871-5p hsa-miR-6878-5p
hsa-miR-6885-3p hsa-miR-6887-3p hsa-miR-7161-5p hsa-miR-758-5p hsa-miR-767-5p hsa-miR-8054 hsa-miR-8076 hsa-miR-8085 hsa-miR-93-5p hsa-miR-944
